Set: Declive (VI), molecular layer
Species: Mus musculus
Database: Enrichr library Allen Brain Atlas
Set type: genes expressed above or below the brain average in a brain structure
Resource: http://www.brain-map.org/

Up-regulated or higher (301):
A2m, Abcd3, Ablim1, Acot2, Acsbg1, Aff1, Alkbh4, Alpk2, Als2, Dao, Aph1b, Appl2, Arap1, Arhgap28, Arhgap31, Arhgap5, Arhgef37, Asph, Astn2, Atp2a3, B3galnt2, B3gnt5, B4galt4, Bcar1, Bdkrb1,
Boc, Btg1, C15ORF39, C1ORF21, C20ORF173, C2ORF88, C3ORF18, C3ORF58, Cadm3, Calhm2, Card6, Casq2, Catsper1, Cbln1, Cbln3, CCL3L3, Cd300a, Cdc42bpa, Cdc42ep4, Cdh15, Cdkn1b, Cep120, Cep295nl, Cep72, Cep76,
Chd7, Cherp, Chml, Chn2, Cnksr3, Col18a1, Coro2b, Creg1, Ctdsp1, Cyp20a1, Cyth3, Dck, Dgkd, Dipk1c, Dkk4, Dnajc3, Dnm3, Dock11, Dpf3, Dusp10, Dusp5, Ebf1, Efhb, Elovl2, En2,
Eps8l3, Erc1, Evx2, Exph5, Fam107a, Fam107b, Fam117a, Fam78b, Fgd3, Fgf7, Foxd4, Foxk2, Foxp4, Frem1, Fuz, G6pdx, Gab2, Galnt13, Gdf10, Ggn, Gipc2, Git2, Gli1, Gng13, Gnpda2,
Gp6, Gpr160, Gpr180, Gpr37l1, Gpr63, Gprc5c, Gria4, Grid2, Grin2c, Grm4, H2az2, Hbegf, Hdac10, Hdac8, Hepacam, Hes3, Hif3a, Hipk2, Hk2, Homer3, Hopx, Hsd11b1, Htr1b, Hunk, Hydin,
Dap, Iglon5, Il16, Impdh1, Inpp5e, Itga6, Itpripl2, Kcna6, Kcnc1, Kcnip1, Kcnk1, Kcnk10, Kcnt1, Khnyn, KIAA1377, KIAA2026, Kit, Kitl, Lcat, Lgi4, Lgr4, Lhpp, Lhx1, Lin28a, Lingo3,
LOC100507656, Lrch1, Lrig1, Lrrk1, Ltbp2, Lxn, Ly75, Mcc, Metrn, Mier1, Mier3, Mill2, Mmp24, Mmp25, Mpeg1, Mpzl1, MRGPRX4, Mtus1, Mybpc1, Mybpc3, Myod1, Myorg, Nat8b-ps, Nbr1, Nek8,
Neurod1, Nexn, Nkain4, Nobox, Npas3, Ntn1, Nwd1, Odf2, Opn3, Or1l8, Pals2, Paqr6, Pax6, Pcbp4, Pcdhgc3, Pcgf2, Pcp2, Pcsk6, Pdcl, Pde5a, Pdp2, Pepd, Pex13, Phactr3, Phc2,
Pi16, Pim1, Pkd2l2, Pkhd1l1, Pkp3, Pla2g2e, Plxdc1, Pnma3, Pogk, Polr3k, Ppp6r2, Prag1, Prdm16, Prex2, Prpf38b, Prps1l1, Prss57, Psd2, Ptch1, Ptger1, Ptpn13, Ptprm, Ptprr, Ptprz1, Rab43,
Radil, Rapgefl1, Rcor2, Rdh11, Reln, Rfx1, Rgl3, Rims2, Rnf19b, Rnh1, Ro60, Rprd1b, Rps6ka1, Rps6kb2, Rrad, Selenom, Septin2, Sestd1, Sfxn5, Slc1a6, Slc20a2, Slc22a4, Slc25a18, Slc35c1, Slc35d1,
Slc35e4, Slc41a3, Slc4a4, Slc6a6, Slc7a10, Slc7a7, Slc9a3, Slc9a5, Smg1, Sned1, Snrk, Snrnp200, Specc1, Spry3, Srd5a3, St3gal2, Stk17b, Strn3, Sult6b1, Tbx3, Tex261, Tfap2e, Tfcp2l1, Them4, Timp4,
Tjp2, Tmem109, Tmem179b, Tmem204, Tmem41a, Tnc, Tomm40l, TP53BP2, Tril, Trpc3, Tst, Ttll5, Tut4, Uap1l1, Ubn2, Unk, Vgll2, Vim, Wiz, Wnt3, Zbtb46, Zfp687, Zic1, Zic2, Zkscan17,
ZNF799

Down-regulated or lower (300):
Hectd2, Ap2m1, Stmn1, Cd200, Gnb2, Ssbp4, Hbs1l, Jam3, Ephb6, F8, Cog2, Ddx39a, Crtac1, Dpysl3, Uchl1, Syngr3, Cox7a2l, Dusp26, Dkk3, Tbc1d14, Pla2g6, Fbxl2, Mtif2, Wsb1, Rtkn,
Dedd, Cacna1h, Rasgrf1, Rexo2, Mak, Tac1, Lrrc7, Ids, Myl6b, Lmna, Snca, Resp18, Bag2, Itga10, Dhx30, Vwa5b2, Arhgap4, Eml2, Enah, Rabepk, Exosc2, Ankrd24, Slc25a11, Eid3, Hprt1,
Pcyox1, Tuba1b, Chrna2, Evl, Hsd17b13, Fabp3, Pecr, Rpl35a, Bscl2, Dynll1, Memo1, Cpne6, Usp11, Ccdc28a, Arfgef2, Kif1a, Rab17, Rpl23, Tox3, Cd1d1, Tdrd7, Lingo1, Nol12, Rpl6, Zdbf2,
Psma7, Mns1, Cep63, Erh, Ica1l, Kcnt2, Herc2, Dcxr, Gpc3, N4bp2l2, Gabra3, Nfx1, Ddhd1, Bend5, C5ORF45, Rps15, Cdk4, ZNF483, Hs6st3, FAM205A, Rab27b, Rrp7a, Mest, C3ORF52, C19ORF44,
Adck5, Fmo1, Camta1, Nck2, Rad54l, Adck1, Hsf4, C5ORF30, Prkar1b, Klhdc8a, Ptgr2, Nol3, Eeig1, Mycbp2, Nipal3, Gne, Homer2, Uckl1, Arhgdig, Slc1a1, Mmachc, Pllp, Lrrc25, Agpat4, Ralyl,
Rps28, Pex12, Ttc3, Galns, Ly6h, Phka2, Sod1, Htr2a, Bcl2l2, Tceal9, Ntpcr, Ttc39a, Necab2, Ssh3, Hnrnpd, Tceal6, Atxn7l3b, Ache, Inpp5f, Cdkn2c, Prmt1, Pdlim7, Vstm2b, Cbln4, Matk,
Fabp5, Shoc2, Stk32c, Txndc5, Swi5, Fstl5, Tcea2, Nsfl1c, Ralbp1, UGT1A3, Rdx, Fbxo9, Hk1, Slc25a12, Rasgrf2, Pak3, Myl6, Slit2, Tubb2a, Cbln2, Trpc4ap, Tmem179, Hook2, Mc4r, Capn7,
Rps25, Pld3, Fxyd7, Lime1, Evi2b, Arr3, Slc22a17, Zfp366, Trappc6b, Tfcp2, KIAA1024L, Rps21, Rgs4, Sec61a2, Nop56, Erbb4, Chrna7, Magi3, Rcc1, Fdft1, Zfp647, S100pbp, Oprl1, Fto, Smurf1,
Nrsn1, KIAA0895, Marcksl1, Nrp2, Atl1, Cstf2, Vsnl1, Zdhhc20, Nxf1, Btrc, Pam, Vgf, Cox7a2, Plk4, Thap4, Atg16l2, Pip4k2a, Gpc1, Arhgef1, Csnk1e, Rcan2, Rps16, Nudt15, Tro, Wdr6,
Wnt11, Clcf1, Rgs11, Sgsm1, Nudc, Asphd2, Pcdh11x, Irx3, Mrm2, Cyp51, Coro2a, Zfp410, Atp8b2, Fdps, Csk, Snapc1, Rhob, Dnajc13, Itga2b, Myh11, Cnnm3, Cdrt4, Fam98c, Chrm3, Matn4,
Dennd1b, Cacna2d1, Add1, Cdh8, Acrbp, Prkacb, Apc, Fuca2, Hsp90ab1, Khk, Arf5, HMP19, Rpl5, Pfn2, Wdr47, Chst1, Rerg, Rgs17, Gtpbp4, Sema6a, Atg4a, Ftsj3, Scarb2, Ankrd6, Slc6a7,
Agbl4, Rps23, Hdac3, Gga2, Robo1, Csmd3, Lta4h, Galntl6, Rfc4, Drc3, Rps24, Ppm1e, Rps8, Sntg1, Cartpt, Arpc1a, Olfm2, Thoc3, N4bp2l1, Nsun2, Carmil3, Hap1, Cmas, Slc25a10, Carhsp1
